microRNA set: regulation of fatty acid transport (GO:2000191)
Species: Homo sapiens
Database: miEAA, GO Annotations indirect mature

microRNAs (52):
hsa-miR-1233-5p, hsa-miR-21-5p, hsa-miR-4753-3p, hsa-miR-124-3p, hsa-miR-130a-3p, hsa-miR-5006-5p, hsa-miR-6757-5p, hsa-miR-3689d, hsa-miR-34a-5p, hsa-miR-1305, hsa-miR-6766-5p, hsa-miR-129-5p, hsa-miR-4699-5p, hsa-miR-130b-5p, hsa-miR-30c-2-3p, hsa-miR-6778-5p, hsa-miR-22-3p, hsa-miR-4647, hsa-miR-196b-5p, hsa-miR-27a-5p, hsa-miR-4779, hsa-miR-6756-5p, hsa-miR-141-3p, hsa-miR-6788-5p, hsa-miR-3671,
hsa-miR-6731-5p, hsa-miR-6878-5p, hsa-miR-30c-1-3p, hsa-miR-6089, hsa-miR-519d-3p, hsa-miR-335-3p, hsa-miR-4426, hsa-miR-4755-3p, hsa-miR-6851-5p, hsa-miR-1249-5p, hsa-miR-9-3p, hsa-miR-607, hsa-miR-4662b, hsa-miR-130b-3p, hsa-miR-19a-3p, hsa-miR-6797-5p, hsa-miR-608, hsa-miR-10b-5p, hsa-miR-33a-5p, hsa-miR-4651, hsa-miR-519c-3p, hsa-miR-335-5p, hsa-miR-8085, hsa-miR-9-5p, hsa-miR-5692a,
hsa-miR-19b-3p, hsa-miR-548d-5p
